MCUR1
Homo sapiens, miEAA, miRTarBase mature

microRNAs (51):
hsa-miR-6840-3p hsa-miR-520b-3p hsa-miR-519c-3p hsa-miR-6516-5p hsa-miR-650 hsa-miR-6499-3p hsa-miR-520e-3p hsa-miR-6784-3p hsa-miR-519b-3p hsa-miR-455-3p hsa-miR-520c-3p hsa-miR-2467-3p hsa-miR-519a-3p hsa-miR-6511a-5p hsa-miR-4468 hsa-miR-4733-3p hsa-miR-302d-3p hsa-miR-520d-3p hsa-miR-3926 hsa-miR-6511a-3p hsa-miR-1303 hsa-miR-665 hsa-miR-1226-3p hsa-miR-6891-3p hsa-miR-6511b-3p
hsa-miR-302e hsa-miR-302b-3p hsa-miR-484 hsa-miR-4695-5p hsa-miR-302c-3p hsa-miR-26b-5p hsa-miR-372-3p hsa-miR-377-5p hsa-miR-6862-3p hsa-miR-302a-3p hsa-miR-548s hsa-miR-1229-3p hsa-miR-4653-3p hsa-miR-6849-3p hsa-miR-1322 hsa-miR-520a-3p hsa-miR-6086 hsa-miR-7156-3p hsa-miR-3612 hsa-miR-4786-5p hsa-miR-4756-3p hsa-miR-3190-5p hsa-miR-373-3p hsa-miR-6072 hsa-miR-4257
hsa-miR-1910-3p
